12-hydroxyheptadecatrienoic acid synthase activity
Rattus norvegicus, Gene Ontology annotations

Catalysis of the reaction: prostaglandin H2 = 12-hydroxyheptadecatrienoic acid (HHT) + malonaldehyde (MDA).

Identifier: GO:0036134
Parent terms: is a oxidoreductase activity, acting on the CH-CH group of donors, NAD or NADP as acceptor
Aspect: molecular function
Evidence codes: IEA electronic annotation; ISO sequence orthology; ISS sequence or structural similarity

Genes annotated directly (3):
- Cyp2s1 (cytochrome P450, family 2, subfamily s, polypeptide 1): enables, ISO
- Ptges2 (prostaglandin E synthase 2): enables, ISO
- Tbxas1 (thromboxane A synthase 1): enables, ISS; IEA; ISO
